Organism: Homo sapiens
Source: Gene Ontology annotations
Aspect: molecular function
Evidence codes: EXP inferred from experiment; IDA direct assay; IEA electronic annotation

Genes annotated directly (3):
- SLC16A10 (solute carrier family 16 member 10): enables, IDA PMID:11827462; IEA
- SLC36A4 (solute carrier family 36 member 4): enables, EXP PMID:21097500; IDA PMID:21097500
- SLC7A5 (solute carrier family 7 member 5): enables, IDA PMID:30867591; IEA

GO term: L-tryptophan transmembrane transporter activity
Enables the transfer of L-tryptophan from one side of a membrane to the other. Tryptophan is 2-amino-3-(1H-indol-3-yl)propanoic acid.
Identifier: GO:0015196
Synonyms: L-tryptophan permease activity
Parent terms: is a aromatic amino acid transmembrane transporter activity; is a L-amino acid transmembrane transporter activity
